# lactate transmembrane transporter activity

Organism: Xenopus tropicalis
Source: Gene Ontology annotations
Aspect: molecular function
Evidence codes: IBA biological aspect of ancestor

Enables the transfer of lactate from one side of a membrane to the other. Lactate is 2-hydroxypropanoate, CH3-CHOH-COOH; L(+)-lactate is formed by anaerobic glycolysis in animal tissues, and DL-lactate is found in sour milk, molasses and certain fruit juices.

Genes annotated directly (2):
- slc16a7 (solute carrier family 16 member 7): enables, IBA
- slc5a12 (solute carrier family 5 member 12): enables, IBA

Further genes annotated to more specific terms (1):
slc16a1

Identifier: GO:0015129
Parent terms: is a monocarboxylic acid transmembrane transporter activity
Child terms with annotated genes: lactate:proton symporter activity (1)
